Organism: Danio rerio
Source: FishEnrichr library Phenotype GeneRIF Predicted zscore
Set type: genes predicted for the term from their co-expression with genes already linked to it

Genes (60):
- srgap2 (SLIT-ROBO Rho GTPase activating protein 2)
- scube1 (signal peptide, CUB domain, EGF-like 1)
- il6st (interleukin 6 cytokine family signal transduce)
- wt1b (WT1 transcription factor b)
- tgfb1a (transforming growth factor, beta 1a)
- dpt (dermatopontin)
- jdp2b (Jun dimerization protein 2b)
- cyp17a1 (cytochrome P450 family 17 subfamily A member 1)
- fgfr2 (fibroblast growth factor receptor 2)
- ifitm1 (interferon induced transmembrane protein 1)
- ednraa (endothelin receptor type Aa)
- pdgfrb (platelet-derived growth factor receptor, beta polypeptide)
- egr1 (early growth response 1)
- gadd45ba (growth arrest and DNA damage inducible beta a)
- cxcl18b (chemokine (C-X-C motif) ligand 18b)
- six1b (SIX homeobox 1b)
- vegfd (vascular endothelial growth factor D)
- fabp7a (fatty acid binding protein 7, brain, a)
- acvrl1 (activin A receptor like type 1)
- tcf21 (transcription factor 21)
- mmp14a (matrix metallopeptidase 14a (membrane-inserted))
- ccl25b (C-C motif chemokine ligand 25b)
- draxina (dorsal inhibitory axon guidance protein a)
- lama5 (laminin subunit alpha 5)
- urp1 (urotensin-related peptide 1)
- crispld2 (cysteine rich secretory protein LCCL domain containing 2)
- sdc4 (syndecan 4)
- s1pr1 (sphingosine-1-phosphate receptor 1)
- foxc1b (forkhead box C1b)
- musk (muscle, skeletal, receptor tyrosine kinase)
- tbx18 (T-box transcription factor 18)
- fosab (Fos proto-oncogene, AP-1 transcription factor subunit b)
- smad7 (SMAD family member 7)
- timp2a (TIMP metallopeptidase inhibitor 2a)
- creb3l2 (cAMP responsive element binding protein 3 like 2)
- egfra (epidermal growth factor receptor a (erythroblastic leukemia viral (v-erb-b) oncogene homolog, avian))
- jun (Jun proto-oncogene, AP-1 transcription factor subunit)
- piezo1 (piezo type mechanosensitive ion channel component 1 (Er blood group))
- serpine1 (serpin peptidase inhibitor, clade E (nexin, plasminogen activator inhibitor type 1), member 1)
- tfpi2 (tissue factor pathway inhibitor 2)
- cdx1b (caudal type homeobox 1 b)
- spry4 (sprouty homolog 4 (Drosophila))
- fosl2 (FOS like 2, AP-1 transcription factor subunit)
- angptl1a (angiopoietin like 1a)
- crip2 (cysteine rich protein 2)
- myod1 (myogenic differentiation 1)
- stat6 (signal transducer and activator of transcription 6, interleukin-4 induced)
- galr2b (galanin receptor 2b)
- hapln1a (hyaluronan and proteoglycan link protein 1a)
- mvp (major vault protein)
- nes (nestin)
- crb3a (crumbs cell polarity complex component 3a)
- mmp2 (matrix metallopeptidase 2)
- nr2f1a (nuclear receptor subfamily 2, group F, member 1a)
- socs3a (suppressor of cytokine signaling 3a)
- lepa (leptin a)
- lef1 (lymphoid enhancer binding factor 1)
- add3a (adducin 3 (gamma) a)
- ccdc80 (coiled-coil domain containing 80)
- itgb1a (integrin subunit beta 1a)

Gene set: aortic arch
